Organism: Mus musculus
Source: Mouse Genome Informatics, Mammalian Phenotype annotations of single-gene genotypes (part 3 of 3)

Genes whose perturbation gives this phenotype, continued:
- Ppp2r1b: Ppp2r1b<tm1b(EUCOMM)Wtsi>/Ppp2r1b<tm1b(EUCOMM)Wtsi>; Ppp2r1b<tm1.2Yxy>/Ppp2r1b<tm1.2Yxy> PMID:33913576
- Ppp3cc: Ppp3cc<tm1.1Osb>/Ppp3cc<tm1.1Osb> PMID:26429887; Ppp3cc<tm1b(EUCOMM)Hmgu>/Ppp3cc<tm1b(EUCOMM)Hmgu>
- Ppp3r2: Ppp3r2<em1Osb>/Ppp3r2<em1Osb> PMID:26429887; Ppp3r2<tm1.1(KOMP)Vlcg>/Ppp3r2<tm1.1(KOMP)Vlcg>
- Ppp4r1: Ppp4r1<em1(IMPC)Rbrc>/Ppp4r1<em1(IMPC)Rbrc>
- Pramel12: Pramel12<em1(IMPC)Mbp>/Pramel12<em1(IMPC)Mbp>
- Pramel13: Pramel13<em1Dean>/Pramel13<em1Dean> PMID:31729367; Pramel13<em2Dean>/Pramel13<em2Dean> PMID:31729367; Pramel13<em1(IMPC)Mbp>/Pramel13<em1(IMPC)Mbp>
- Prdm14 (PR domain containing 14): Prdm14<tm1Sait>/Prdm14<tm1Sait> PMID:18622394; Prdm14<tm1a(EUCOMM)Wtsi>/Prdm14<tm1a(EUCOMM)Wtsi>; Prdm14<tm1b(EUCOMM)Wtsi>/Prdm14<tm1b(EUCOMM)Wtsi>
- Prdm9: Prdm9<tm1Ymat>/Prdm9<tm1Ymat> PMID:16292313; Prdm9<repro7>/Prdm9<repro7>; Prdm9<em2Kpgn>/Prdm9<em2Kpgn> PMID:33097538; 2 more
- Primpol: Primpol<tm1b(EUCOMM)Wtsi>/Primpol<tm1b(EUCOMM)Wtsi>
- Prkaca: Prkaca<tm1Gsm>/Prkaca<tm1Gsm> PMID:11886853; Prkaca<tm2Gsm>/Prkaca<tm2Gsm> PMID:15340140
- Prkcq: Prkcq<tm1.1(KOMP)Vlcg>/Prkcq<tm1.1(KOMP)Vlcg>
- Prkra: Prkra<em1(IMPC)H>/Prkra<em1(IMPC)H>
- Prlr: Prlr<tm1Cnp>/Prlr<tm1Cnp> PMID:9009200; Prlr<tm1Cnp>/Prlr<tm1Cnp> PMID:12810576
- Prm2: Prm2<em1Hsc>/Prm2<em1Hsc> PMID:27833122; Prm2<em2Hsc>/Prm2<em2Hsc> PMID:27833122
- Prnd: Prnd<tm1Aag>/Prnd<tm1Aag> PMID:12110578; Prnd<tm1Dwm>/Prnd<tm1Dwm> PMID:15161660; Prnp/Prnd<tm1Dwm>/Prnp/Prnd<tm1Dwm> PMID:15161660; 1 more
- Prnp: Prnp/Prnd<tm1Dwm>/Prnp/Prnd<tm1Dwm> PMID:15161660; Prnp/Prnd<tm1Aag>/Prnp/Prnd<tm1Aag> PMID:15007175
- Prop1: Prop1<df>/Prop1<df> PMID:8934515
- Prr19: Prr19<em1Atot>/Prr19<em1Atot> PMID:32555348
- Prss37: Prss37<tm1Zgwg>/Prss37<tm1Zgwg> PMID:23553430
- Prss50: Prss50<em1Cajj>/Prss50<em1Cajj> PMID:33913480
- Prss55: Prss55<tm1Zgwg>/Prss55<tm1Zgwg> PMID:30032357
- Prss59: Prss59<em1Fcw>/Prss59<em1Fcw> PMID:32020604
- Psma8: Psma8<em1Yuc>/Psma8<em1Yuc> PMID:31358751; Psma8<em1(IMPC)Tcp>/Psma8<em1(IMPC)Tcp>
- Pspc1: Pspc1<em1(IMPC)Mbp>/Pspc1<em1(IMPC)Mbp>
- Ptch1: Ptch1<mes>/Ptch1<mes>
- Ptdss2: Ptdss2<Gt(KST314)Byg>/Ptdss2<Gt(KST314)Byg> PMID:12361952
- Ptger2: Ptger2<tm1.1(KOMP)Vlcg>/Ptger2<tm1.1(KOMP)Vlcg>
- Pth2 (parathyroid hormone 2): Pth2<tm1Vlcg>/Pth2<tm1Vlcg> PMID:18483145
- Ptp4a2: Ptp4a2<Gt(AQ0673)Wtsi>/Ptp4a2<Gt(AQ0673)Wtsi> PMID:24371141
- Ptpn14: Ptpn14<tm1.1(KOMP)Vlcg>/Ptpn14<tm1.1(KOMP)Vlcg>
- Qki: Qki<qk-v>/Qki<qk-v> PMID:15148410
- Qrich2: Qrich2<em1Xdz>/Qrich2<em1Xdz> PMID:30683861
- Rabl2: Rabl2<mot>/Rabl2<mot> PMID:23055941
- Rad21l: Rad21l<tm1Amp>/Rad21l<tm1Amp> PMID:21743440; Rad21l<tm1Yow>/Rad21l<tm1Yow> PMID:24589552; Rad21l<tm1b(KOMP)Wtsi>/Rad21l<tm1b(KOMP)Wtsi>
- Rad23b: Rad23b<tm1Gvh>/Rad23b<tm1Gvh> PMID:11809813
- Rad50: Rad50<tm4.1Jpt>/Rad50<+> PMID:24532689
- Rad51c: Rad51c<tm1Sks>/Rad51c<tm1.1Sks> PMID:17312021
- Ranbp1: Ranbp1<tm1Yyo>/Ranbp1<tm1Yyo> PMID:21310149
- Ranbp9: Ranbp9<Gt(RHA056)Byg>/Ranbp9<Gt(RHA056)Byg> PMID:21561988; Ranbp9<tm1.1Wyan>/Ranbp9<tm1.1Wyan> PMID:25474150
- Rara: Rara<tm1Ipc>/Rara<tm1Ipc> PMID:8394014; Rara<tm3.1Ipc>/Rara<tm3.1Ipc> PMID:11857786; Rara<tm1Ipc>/Rara<tm1Ipc> PMID:15901285
- Rarg: Rarg<tm1Ipc>/Rarg<tm1Ipc> PMID:8388780; Rarg<tm3.1Ipc>/Rarg<tm3.1Ipc> PMID:11857788
- Rbm5: Rbm5<sda>/Rbm5<sda>; Rbm5<sda>/Rbm5<sda> PMID:23935508
- Rbmxl2: Rbmxl2<tm1.2Dell>/Rbmxl2<tm1.2Dell> PMID:30674417
- Rec114 (REC114 meiotic recombination protein): Rec114<tm1(KOMP)Wtsi>/Rec114<tm1(KOMP)Wtsi> PMID:30569039
- Rec8: Rec8<tm1Mjm>/Rec8<tm1Mjm> PMID:15935783; Rec8<tm1b(KOMP)Wtsi>/Rec8<tm1b(KOMP)Wtsi>
- Reep6 (receptor accessory protein 6): Reep6<em2Ruch>/Reep6<em2Ruch> PMID:32101290
- Reln (reelin): Reln<rl>/Reln<rl> PMID:24539699; Reln<em1(IMPC)Mbp>/Reln<em1(IMPC)Mbp>
- repro10: repro10/repro10
- repro13: repro13/repro13
- repro14: repro14/repro14
- repro15: repro15/repro15
- repro16: repro16/repro16
- repro17: repro17/repro17
- repro2: repro2/repro2 PMID:16920728
- repro20: repro20/repro20
- repro21: repro21/repro21
- repro24: repro24/repro24
- repro26: repro26/repro26
- repro28: repro28/repro28
- repro3: repro3/repro3 PMID:16920728
- repro30: repro30/repro30
- repro31: repro31/repro31
- repro33: repro33/repro33
- repro36: repro36/repro36
- repro46: repro46/repro46
- repro47: repro47/repro47
- repro48: repro48/repro48
- repro49: repro49/repro49
- repro50: repro50/repro50
- repro51: repro51/repro51
- repro52: repro52/repro52
- repro53: repro53/repro53
- repro54: repro54/repro54
- Resf1 (retroelement silencing factor 1): Resf1<em1(IMPC)Mbp>/Resf1<em1(IMPC)Mbp>
- Ret (ret proto-oncogene): Ret<tm2.1Cos>/Ret<tm2.1Cos> PMID:10675330
- Rfx2: Rfx2<Gt(IST10638H11)Tigm>/Rfx2<Gt(IST10638H11)Tigm> PMID:26248850; Rfx2<tm1.1Wrth>/Rfx2<tm1.1Wrth> PMID:26162102; Rfx2<tm1.2Wrth>/Rfx2<tm1.2Wrth> PMID:26162102; 1 more
- Rfx8: Rfx8<tm1b(EUCOMM)Hmgu>/Rfx8<tm1b(EUCOMM)Hmgu>
- Rimbp3: Rimbp3<tm1Gxu>/Rimbp3<tm1Gxu> PMID:19091768
- Rimklb: Rimklb<tm1.1(KOMP)Vlcg>/Rimklb<tm1.1(KOMP)Vlcg>; Rimklb<em1Matak>/Rimklb<em1Matak> PMID:33633267
- Riok3: Riok3<em1(IMPC)Mbp>/Riok3<em1(IMPC)Mbp>
- rmy: rmy/rmy
- Rnf17: Rnf17<tm1Jw>/Rnf17<tm1Jw> PMID:16093322
- Rnf212: Rnf212<repro57>/Rnf212<repro57>
- Rnf216: Rnf216<tm1b(EUCOMM)Wtsi>/Rnf216<tm1b(EUCOMM)Wtsi>; Rnf216<tm1b(EUCOMM)Wtsi>/Rnf216<tm1b(EUCOMM)Wtsi> PMID:30649198; Rnf216<em1Lijd>/Rnf216<em1Lijd> PMID:33724554
- Rnf41: Rnf41<TgTn(sb-rtTA,Tyr)2435COve>/Rnf41<TgTn(sb-rtTA,Tyr)2435COve>; Rnf41<em1(IMPC)Bay>/Rnf41<em1(IMPC)Bay>
- Rnf8: Rnf8<Gt(RRR260)Byg>/Rnf8<Gt(RRR260)Byg> PMID:20385750
- Rorb: Rorb<m1Btlr>/Rorb<m1Btlr>
- Ros1: Ros1<tm1Cbm>/Ros1<tm1Cbm> PMID:8675006; Ros1<tm2Cbm>/Ros1<tm2Cbm> PMID:8675006; Ros1<tm1Cbm>/Ros1<tm1Cbm> PMID:10906072; 2 more
- Rpl10l: Rpl10l<em1Qsh>/Rpl10l<em1Qsh> PMID:28502657
- Rplp1: Rplp1<tm1.1Melt>/Rplp1<tm1.2Melt> PMID:24959908
- rsph: rsph/rsph PMID:10700192
- Rsph1 (radial spoke head 1 homolog (Chlamydomonas)): Rsph1<tm1Htan>/Rsph1<tm1Htan> PMID:18453535
- Rsph6a (radial spoke head 6 homolog A (Chlamydomonas)): Rsph6a<em1Osb>/Rsph6a<em1Osb> PMID:30185526
- Runx1t1: Runx1t1<tm1Fc>/Runx1t1<tm1Fc> PMID:11463846
- Rxfp2: Rxfp2<tm1Aia>/Rxfp2<tm1Aia> PMID:12217959; Rxfp2<tm1b(EUCOMM)Wtsi>/Rxfp2<tm1b(EUCOMM)Wtsi>
- Rxrb: Rxrb<tm1Ipc>/Rxrb<tm1Ipc> PMID:8557197
- S1pr3: S1pr3<tm1b(EUCOMM)Wtsi>/S1pr3<tm1b(EUCOMM)Wtsi>
- Safb: Safb<tm1So>/Safb<tm1So> PMID:15798188
- Samd4: Samd4<m1Btlr>/Samd4<m1Btlr> PMID:24799716
- Sbf1: Sbf1<tm1Mlc>/Sbf1<tm1Mlc> PMID:11994405; Sbf1<em1(IMPC)Mbp>/Sbf1<em1(IMPC)Mbp>; Sbf1<em1Frobi>/Sbf1<em1Frobi> PMID:34718573
- Scaper: Scaper<tm1b(EUCOMM)Hmgu>/Scaper<tm1b(EUCOMM)Hmgu>; Scaper<tm1a(EUCOMM)Hmgu>/Scaper<tm1a(EUCOMM)Hmgu> PMID:32510560
- Sccpdh: Sccpdh<em1(IMPC)J>/Sccpdh<em1(IMPC)J>
- Scmh1: Scmh1<tm1Hko>/Scmh1<tm1Hko> PMID:17215307
- Scml2: Scml2<em1Shnk>/Scml2<em1Shnk> PMID:25703348; Scml2<em2Shnk>/Scml2<em2Shnk> PMID:25703348
- Scube1: Scube1<em1(IMPC)Rbrc>/Scube1<em1(IMPC)Rbrc>
- Sdccag8: Sdccag8<em1Lji>/Sdccag8<em1Lji> PMID:35503560; Sdccag8<em2Lji>/Sdccag8<em2Lji> PMID:35503560
- Septin10: Septin10<tm1a(KOMP)Wtsi>/Septin10<tm1a(KOMP)Wtsi>
- Septin12: Septin12<tm1.1Plk>/Septin12<+> PMID:19359518; Septin12<em1Lych>/Septin12<em1Lych> PMID:35547809
- Septin4: Septin4<tm1Ksh>/Septin4<tm1Ksh> PMID:15737930; Septin4<tm1Hs>/Septin4<tm1Hs> PMID:15737931
- Serpina5: Serpina5<tm1Gei>/Serpina5<tm1Gei> PMID:11120760; Serpina5<em1(IMPC)Mbp>/Serpina5<em1(IMPC)Mbp>
- Setx: Setx<tm1.1Mfl>/Setx<tm1.1Mfl> PMID:23593030; Setx<tm1b(EUCOMM)Wtsi>/Setx<tm1b(EUCOMM)Wtsi>
- Sgms1: Sgms1<tm1a(EUCOMM)Wtsi>/Sgms1<tm1a(EUCOMM)Wtsi>; Sgms1<Gt(E201D11)Wrst>/Sgms1<Gt(E201D11)Wrst> PMID:27788151
- Sgo2a: Sgo2a<Gt(D025B05)Wrst>/Sgo2a<Gt(D025B05)Wrst> PMID:18765791
- Sgpl1: Sgpl1<Gt(ROSA)78Sor>/Sgpl1<Gt(ROSA)78Sor> PMID:19056881
- Sh3pxd2b: Sh3pxd2b<nee>/Sh3pxd2b<nee> PMID:19669234
- shmy: shmy/shmy
- Siah1a: Siah1a<tm1Ddlb>/Siah1a<tm1Ddlb> PMID:11884614
- sims: sims/sims
- Sirt1: Sirt1<tm1Mcby>/Sirt1<tm1Mcby> PMID:12482959; Sirt1<tm1Mcby>/Sirt1<tm1Mcby> PMID:18987333; Sirt1<tm1Mcby>/Sirt1<tm1Mcby> PMID:17877786; 2 more
- Sirt6: Sirt6<tm2.1Cxd>/Sirt6<tm2.1Cxd> PMID:20847051; Sirt6<tm2.2Cxd>/Sirt6<tm2.2Cxd> PMID:20847051
- Six5: Six5<tm1Rdd>/Six5<tm1Rdd> PMID:15163633
- Slc12a2: Slc12a2<tm1Bhk>/Slc12a2<tm1Bhk> PMID:10683373; Slc12a2<tm2Bhk>/Slc12a2<tm2Bhk> PMID:10683373
- Slc19a2: Slc19a2<tm1Gelb>/Slc19a2<tm1Gelb> PMID:14738878; Slc19a2<tm1Ejn>/Slc19a2<tm1Ejn> PMID:14567973
- Slc25a31: Slc25a31<tm1Nte>/Slc25a31<tm1Nte> PMID:17681941
- Slc25a42: Slc25a42<em1(IMPC)J>/Slc25a42<em1(IMPC)J>
- Slc26a8: Slc26a8<tm1Ggac>/Slc26a8<tm1Ggac> PMID:17517695
- Slc4a2: Slc4a2<tm1Jmed>/Slc4a2<tm1Jmed> PMID:14673081
- Slc72a1 (solute carrier family 71 member 1): Mfsd14a<tm1Coll>/Mfsd14a<tm1Coll> PMID:27107036
- Slc9a1: Slc9a1<em1(IMPC)Mbp>/Slc9a1<em1(IMPC)Mbp>
- Slc9a3 (solute carrier family 9 (sodium/hydrogen exchanger), member 3): Slc9a3<tm1Ges>/Slc9a3<tm1Ges> PMID:11698654
- Slc9a8: Slc9a8<Gt(YHB273)Byg>/Slc9a8<Gt(YHB273)Byg> PMID:22575219; Slc9a8<tm1d(KOMP)Wtsi>/Slc9a8<tm1d(KOMP)Wtsi> PMID:28476888
- Slc9c1: Slc9c1<tm1Gar>/Slc9c1<tm1Gar> PMID:14634667
- Smap2: Smap2<tm1Sata>/Smap2<tm1Sata> PMID:23864717
- Smc1b: Smc1b<m1Ham>/Smc1b<m1Ham> PMID:19491376; Smc1b<tm1Jess>/Smc1b<tm2.2Jess> PMID:20817531
- Smcp: Smcp<tm1Wen>/Smcp<tm1Wen> PMID:11940662
- Smpd4: Smpd4<tm2b(KOMP)Wtsi>/Smpd4<tm2b(KOMP)Wtsi>
- Sms: Sms<tm1a(EUCOMM)Wtsi>/Y PMID:23870131; Sms<tm1a(EUCOMM)Wtsi>/Sms<tm1a(EUCOMM)Wtsi>
- Snai2: Snai2<tm2Grid>/Snai2<tm2Grid> PMID:12149208
- Sofu1: Llcfc1<tm1.1(KOMP)Vlcg>/Llcfc1<tm1.1(KOMP)Vlcg>; Llcfc1<em2Osb>/Llcfc1<em2Osb> PMID:32393636; Llcfc1<em3Osb>/Llcfc1<em3Osb> PMID:32393636
- Sohlh1: Sohlh1<tm1Rajk>/Sohlh1<tm1Rajk> PMID:16564520
- Sohlh2: Sohlh2<tm1Miya>/Sohlh2<tm1Miya> PMID:19014927; Sohlh2<tm1Fkh>/Sohlh2<tm1Fkh> PMID:18339773
- Sox14: Sox14<em1(IMPC)Ccpcz>/Sox14<em1(IMPC)Ccpcz>
- Sox3: Sox3<tm1Pqt>/Y PMID:23505376
- Sox30: Sox30<tm1a(KOMP)Wtsi>/Sox30<tm1a(KOMP)Wtsi> PMID:29247201; Sox30<em2Hncs>/Sox30<em2Hncs> PMID:29848638; Sox30<em1Laye>/Sox30<em1Laye> PMID:29866902
- Sox8: Sox8<tm1Mkob>/Sox8<tm1Mkob> PMID:18342849
- Sp4: Sp4<tm1Sus>/Sp4<tm1Sus> PMID:11532028; Sp4<tm1Ssp>/Sp4<tm1Ssp> PMID:8660867
- Spa17: Spa17<em1(IMPC)J>/Spa17<em1(IMPC)J>
- Spaca1 (sperm acrosome associated 1): Spaca1<tm1.1Osb>/Spaca1<tm1.1Osb> PMID:22949614
- Spaca6: Spaca6<Tg(Tyr)Bart97bCeb>/Spaca6<Tg(Tyr)Bart97bCeb> PMID:24275887; Spaca6<em2Osb>/Spaca6<em2Osb> PMID:32393636
- Spag16: Spag16<tm1Jfs>/Spag16<+> PMID:15328412; Spag16<tm2Jfs>/Spag16<tm2Jfs> PMID:16382026
- Spag17: Spag17<tm1b(KOMP)Wtsi>/Spag17<tm1b(KOMP)Wtsi>; Spag17<tm1b(KOMP)Wtsi>/Spag17<tm1b(KOMP)Wtsi> PMID:29690537
- Spag4: Spag4<tm1(KOMP)Mbp>/Spag4<tm1(KOMP)Mbp> PMID:26621829; Spag4<tm1(KOMP)Mbp>/Spag4<tm1(KOMP)Mbp> PMID:29663073
- Spag6l: Spag6l<tm1Jfs>/Spag6l<tm1Jfs> PMID:12167721
- Spast: Spast<tm1a(KOMP)Wtsi>/Spast<tm1a(KOMP)Wtsi> PMID:36971361
- Spata16: Spata16<em2Osb>/Spata16<em2Osb> PMID:29065458
- Spata20: Spata20<Tn(pb-Act-RFP)1.1Zhu>/Spata20<Tn(pb-Act-RFP)1.1Zhu> PMID:29247744
- Spata22: Spata22<repro42>/Spata22<repro42> PMID:22011390; Spata22<tm1b(KOMP)Wtsi>/Spata22<tm1b(KOMP)Wtsi>; Spata22<repro42>/Spata22<tm1a(KOMP)Wtsi> PMID:28297563; 2 more
- Spata6: Spata6<tm1b(KOMP)Wtsi>/Spata6<tm1b(KOMP)Wtsi>; Spata6<tm1a(KOMP)Wtsi>/Spata6<tm1a(KOMP)Wtsi> PMID:25605924
- Spatc1l: Spatc1l<em1Choc>/Spatc1l<em1Choc> PMID:30026308; Spatc1l<em1(IMPC)H>/Spatc1l<em1(IMPC)H>
- Spdya: Spdya<tm1.1Klad>/Spdya<tm1.1Klad> PMID:28031483
- Spef2: Spef2<bgh>/Spef2<bgh> PMID:21715716
- Spem1: Spem1<tm1Wyan>/Spem1<tm1Wyan> PMID:17426145
- Spem2: Spem2<em1Smoc>/Spem2<em1Smoc> PMID:38421455
- Spidr: Spidr<tm1b(EUCOMM)Hmgu>/Spidr<tm1b(EUCOMM)Hmgu>
- Spink2: Spink2<tm1.1(KOMP)Vlcg>/Spink2<tm1.1(KOMP)Vlcg>
- Spmap2: Spmap2<Tg(PDE5A)1Ynk>/Spmap2<Tg(PDE5A)1Ynk> PMID:10747865
- Spo11: Spo11<tm1Rdco>/Spo11<tm1Rdco> PMID:11106738; Spo11<tm1Mjn>/Spo11<tm1Mjn> PMID:11106739; Spo11<tm1Nki>/Spo11<tm1Nki> PMID:21807948; 2 more
- Spocd1: Spocd1<em1Doca>/Spocd1<em1Doca> PMID:32674113
- Sptbn4: Sptbn4<qv-lnd>/Sptbn4<qv-lnd> PMID:1634998; Sptbn4<qv-10J>/Sptbn4<qv-10J>; Sptbn4<qv-11J>/Sptbn4<qv-11J>; 1 more
- Ssh2: Ssh2<em1(IMPC)J>/Ssh2<em1(IMPC)J>
- Ssmem1: Ssmem1<em1Osb>/Ssmem1<em1Osb> PMID:32301969
- Stag3: Stag3<tm1e.1(KOMP)Wtsi>/Stag3<tm1e.1(KOMP)Wtsi>
- Stam: Stam<tm1Sug>/Stam<tm1Sug> PMID:11340172
- Stap1 (signal transducing adaptor family member 1): Stap1<tm1a(KOMP)Wtsi>/Stap1<tm1a(KOMP)Wtsi>
- Stk11: Stk11<tm1Keis>/Stk11<tm1Keis> PMID:15889149
- Stk33: Stk33<tm1.2Csll>/Stk33<tm1.2Csll> PMID:29155043; Stk33<em1(IMPC)J>/Stk33<em1(IMPC)J>
- Stk36: Stk36<tm1Fjs>/Stk36<tm1Fjs> PMID:16055717
- Stoml2: Stoml2<tm1(KOMP)Vlcg>/Stoml2<tm1(KOMP)Vlcg>
- Stx2: Stx2<tm1Dcru>/Stx2<tm1Dcru> PMID:16710473; Stx2<repro34>/Stx2<repro34> PMID:18277055; Stx2<tm1b(EUCOMM)Wtsi>/Stx2<tm1b(EUCOMM)Wtsi>
- Styx: Styx<tm1Jedi>/Styx<tm1Jedi> PMID:11842224; Styx<tm1.1Jedi>/Styx<tm1.1Jedi> PMID:11842224
- Styxl1: Styxl1<em1(IMPC)J>/Styxl1<em1(IMPC)J>; Styxl1<em1Xjg>/Styxl1<em1Xjg> PMID:38168070; Styxl1<em2Xjg>/Styxl1<em2Xjg> PMID:38168070
- Sun1: Sun1<tm1Mhan>/Sun1<tm1Mhan> PMID:17543860; Sun1<tm1.1Ktj>/Sun1<tm1.1Ktj> PMID:19211677; Sun1<tm1b(EUCOMM)Wtsi>/Sun1<tm1b(EUCOMM)Wtsi>
- Sun3: Sun3<em1Qsh>/Sun3<em1Qsh> PMID:32156700; Sun3<em1(IMPC)J>/Sun3<em1(IMPC)J>
- Sun5: Sun5<em1Wli>/Sun5<em1Wli> PMID:28945193; Sun5<em1(IMPC)Mbp>/Sun5<em1(IMPC)Mbp>
- swm2: swm2/swm2 PMID:12855593
- swm6: swm6/swm6 PMID:12855593
- Swsap1: Swsap1<em1Mjn>/Swsap1<em1Mjn> PMID:30305635; Swsap1<em1(IMPC)Mbp>/Swsap1<em1(IMPC)Mbp>
- Syce1: Syce1<tm1Hgu>/Syce1<tm1Hgu> PMID:19247432; Syce1<tm1b(KOMP)Wtsi>/Syce1<tm1b(KOMP)Wtsi>
- Syce2: Syce2<Gt(FHCRC-GT-S8-7E1)Sor>/Syce2<Gt(FHCRC-GT-S8-7E1)Sor> PMID:17339376; Syce2<em1(IMPC)Tcp>/Syce2<em1(IMPC)Tcp>
- Syce3: Syce3<tm1Rben>/Syce3<tm1Rben> PMID:21637789
- Sycp1: Sycp1<tm1Aps>/Sycp1<tm1Aps> PMID:15937223
- Sycp2 (synaptonemal complex protein 2): Sycp2<tm1Jw>/Sycp2<tm1Jw> PMID:16717126
- Sycp3: Sycp3<tm1Hoog>/Sycp3<tm1Hoog> PMID:10678170
- Sypl1: Sypl1<tm1b(KOMP)Wtsi>/Sypl1<tm1b(KOMP)Wtsi>; Sypl1<tm1b(KOMP)Wtsi>/Sypl1<tm1b(KOMP)Wtsi> PMID:37607933
- t: t<w2>/t<w2> PMID:9674995; t<w8>/t<w8> PMID:9674995; t<0>/t<wPas1> PMID:7461454; 7 more
- Taf4b: Taf4b<tm1Rtj>/Taf4b<tm1Rtj> PMID:15774719
- Tafazzin: Tafazzin<tm1Dost>/Y PMID:26114544
- Tal: Tal/Tal
- Taldo1 (transaldolase 1): Taldo1<tm1Perl>/Taldo1<tm1Perl> PMID:17003133
- Tarbp2: Tarbp2<tm1Reb>/Tarbp2<tm1Reb> PMID:10369260
- Tasp1: Tasp1<tm1.1Jjdh>/Tasp1<tm1.1Jjdh> PMID:24176642
- Tbc1d20 (TBC1 domain family, member 20): Tbc1d20<bs>/Tbc1d20<bs> PMID:3955134; Tbc1d20<em1(IMPC)Mbp>/Tbc1d20<em1(IMPC)Mbp>; Tbc1d20<em1Djsi>/Tbc1d20<em1Djsi> PMID:25476608
- Tbc1d21: Tbc1d21<em1Osb>/Tbc1d21<em1Osb> PMID:33536340; Tbc1d21<em1(IMPC)J>/Tbc1d21<em1(IMPC)J>; Tbc1d21<tm1.1Yhln>/Tbc1d21<tm1.1Yhln> PMID:32976492
- Tbc1d8: Tbc1d8<em1(IMPC)J>/Tbc1d8<em1(IMPC)J>
- Tbccd1: Tbccd1<tm1b(EUCOMM)Hmgu>/Tbccd1<tm1b(EUCOMM)Hmgu>
- Tbpl1: Tbpl1<tm1Rgr>/Tbpl1<tm1Rgr> PMID:11352070; Tbpl1<tm1Saco>/Tbpl1<tm1Saco> PMID:11463376
- Tcfl5: Tcfl5<tm1.1Frem>/Tcfl5<tm1.1Frem> PMID:35768632
- Tdrd1: Tdrd1<tm1Chum>/Tdrd1<tm1Chum> PMID:17038506
- Tdrd12: Tdrd12<repro23>/Tdrd12<repro23> PMID:19897936; Tdrd12<tm1Yam>/Tdrd12<tm1Yam> PMID:24067652
- Tdrd5: Tdrd5<tm1Sait>/Tdrd5<tm1Sait> PMID:21383078; Tdrd5<tm1a(EUCOMM)Hmgu>/Tdrd5<tm1a(EUCOMM)Hmgu> PMID:29317670
- Tdrd6: Tdrd6<tm1Jess>/Tdrd6<tm1Jess> PMID:19345099; Tdrd6<tm1Chum>/Tdrd6<tm1Chum> PMID:21670278
- Tdrd7: Tdrd7<nmf166>/Tdrd7<nmf166> PMID:21436445; Tdrd7<tm1.1Chum>/Tdrd7<tm1.1Chum> PMID:21670278
- Tdrd9: Tdrd9<tm1.1Chum>/Tdrd9<tm1.1Chum> PMID:20059948
- Tdrkh: Tdrkh<tm1.2Hfl>/Tdrkh<tm1.2Hfl> PMID:23714778
- Teddm1a: Teddm1a<em1(IMPC)Tcp>/Teddm1a<em1(IMPC)Tcp>
- Tekt2: Tekt2<Gt(OST12401)Lex>/Tekt2<Gt(OST12401)Lex> PMID:15340058
- Tent5c: Tent5c<em1Adki>/Tent5c<em1Adki> PMID:38909026; Tent5c<em1Hncs>/Tent5c<em1Hncs> PMID:31087039
- Tent5d: Tent5d<em1Fzh>/Y PMID:35256600; Tent5d<em1Adki>/Y PMID:38909026
- Terb1: Terb1<tm1a(KOMP)Mbp>/Terb1<tm1a(KOMP)Mbp> PMID:24413433
- Terb2: Terb2<em1Leim>/Terb2<em1Leim> PMID:30718482; Terb2<em2Leim>/Terb2<em2Leim> PMID:30718482
- Tesmin: Tesmin<em1Osb>/Tesmin<em1Osb> PMID:31916570; Tesmin<em2Qsh>/Tesmin<em2Qsh> PMID:34388164; Tesmin<em1Qsh>/Tesmin<em1Qsh> PMID:34388164
- Tex101: Tex101<tm1Qzh>/Tex101<tm1Qzh> PMID:23969891
- Tex12: Tex12<tm1Hoog>/Tex12<tm1Hoog> PMID:18611960
- Tex14: Tex14<tm1Zuk>/Tex14<tm1Zuk> PMID:16549803
- Tex15: Tex15<tm1Jw>/Tex15<tm1Jw> PMID:18283110
- Tex19.1: Tex19.1<tm1.2Ics>/Tex19.1<tm1.2Ics> PMID:23674551
- Tex38: Tex38<tm1a(KOMP)Wtsi>/Tex38<tm1a(KOMP)Wtsi>
- Tex46: Tex46<em1Ncvc>/Tex46<em1Ncvc> PMID:38516277; Tex46<em1Osb>/Tex46<em1Osb> PMID:38516277
- Tg (thyroglobulin): Tg<em1(IMPC)J>/Tg<em1(IMPC)J>
- Tial1: Tial1<tm1Mst>/Tial1<tm1Mst> PMID:9482885
- Tim: Tim<T(4;17)3Lws>/Tim<+> PMID:2320026
- Tle4: Tle4<em1(IMPC)Mbp>/Tle4<em1(IMPC)Mbp>
- Tlr6: Tlr6<m4Btlr>/Tlr6<m4Btlr>
- Tmc5: Tmc5<em1(IMPC)J>/Tmc5<em1(IMPC)J>
- Tmc7 (transmembrane channel-like gene family 7): Tmc7<em1(IMPC)Mbp>/Tmc7<em1(IMPC)Mbp>; Tmc7<em1Zjl>/Tmc7<em1Zjl> PMID:39269275
- Tmem203: Tmem203<tm1.1Roml>/Tmem203<tm1.1Roml> PMID:25996873; Tmem203<em1(IMPC)H>/Tmem203<em1(IMPC)H>
- Tmem209: Tmem209<em1(IMPC)Tcp>/Tmem209<em1(IMPC)Tcp>
- Tmem225: Tmem225<em1(IMPC)Mbp>/Tmem225<em1(IMPC)Mbp>; Tmem225<em1Jliu>/Tmem225<em1Jliu> PMID:38246484
- Tmem232: Tmem232<em1Shliu>/Tmem232<em1Shliu> PMID:37371084
- Tmem60: Tmem60<em1(IMPC)Ccpcz>/Tmem60<em1(IMPC)Ccpcz>
- Tmem95: Tmem95<em1Osb>/Tmem95<em1Osb> PMID:32393636; Tmem95<em1Beal>/Tmem95<em1Beal> PMID:32484434
- Tmf1: Tmf1<tm1Unir>/Tmf1<tm1Unir> PMID:20691678
- Tmprss12: Tmprss12<em4Osb>/Tmprss12<em4Osb> PMID:32529245; Tmprss12<em1Huizh>/Tmprss12<em1Huizh> PMID:35547804; Tmprss12<em1(IMPC)Mbp>/Tmprss12<em1(IMPC)Mbp>
- Tnp1: Tnp1<tm1Mlm>/Tnp1<tm1Mlm> PMID:10781074
- Tnp2 (transition protein 2): Tnp2<tm1Wen>/Tnp2<tm1Wen> PMID:11385107
- Tnrc6b: Tnrc6b<em1(IMPC)Bay>/Tnrc6b<em1(IMPC)Bay>
- Topaz1: Topaz1<tm1Ics>/Topaz1<tm1Ics> PMID:26358182
- Tpgs1: Tpgs1<Gt(ROSA22)Sor>/Tpgs1<Gt(ROSA22)Sor> PMID:12242242
- Tpgs2: Tpgs2<tm1.1(KOMP)Vlcg>/Tpgs2<tm1.1(KOMP)Vlcg>
- Tpst2: Tpst2<tm1Klm>/Tpst2<tm1Klm> PMID:16469738
- Trappc2l: Trappc2l<em1(IMPC)Mbp>/Trappc2l<em1(IMPC)Mbp>
- Trappc9: Trappc9<em1Xyli>/Trappc9<em1Xyli> PMID:33208359
- Trim36: Trim36<tm1Htan>/Trim36<tm1Htan> PMID:32311190
- Trim37: Trim37<Gt(RRO307)Byg>/Trim37<Gt(RRO307)Byg> PMID:27044324
- Trim41: Trim41<tm1Osb>/Trim41<tm1Osb> PMID:35648791; Trim41<em1Osb>/Trim41<em1Osb> PMID:35648791
- Trip13: Trip13<tm1.1(KOMP)Vlcg>/Trip13<tm1.1(KOMP)Vlcg>; Trip13<em1(IMPC)J>/Trip13<em1(IMPC)J>
- Trl: Trl/Trl<+>
- Trp73: Trp73<tm1Mak>/Trp73<tm1Mak> PMID:18805989
- Tsc22d3 (TSC22 domain family, member 3): Tsc22d3<tm1.1Ric>/Y PMID:22110132; Tsc22d3<tm1.2Efmd>/Y PMID:23335223; Tsc22d3<tm1.2Hum>/Y PMID:22556341
- Tsga10: Tsga10<em2Smoc>/Tsga10<+> PMID:32790169; Tsga10<em1Smoc>/Tsga10<+> PMID:32790169
- Tsga8: Tsga8<em1Ohbo>/Y PMID:33766931; Tsga8<em2Ohbo>/Tsga8<em2Ohbo> PMID:33766931
- Tshb: Tshb<tm1Hru>/Tshb<tm1Hru> PMID:23758111
- Tshr: Tshr<hyt>/Tshr<hyt> PMID:7209519
- Tsks: Tsks<em1(IMPC)Wtsi>/Tsks<em1(IMPC)Wtsi>; Tsks<em1Osb>/Tsks<em1Osb> PMID:36881620
- Tssk2: Tssk2<em1(IMPC)Mbp>/Tssk2<em1(IMPC)Mbp>
- Tssk3: Tssk3<em1Amsa>/Tssk3<em1Amsa> PMID:34623009; Tssk3<em2Amsa>/Tssk3<em2Amsa> PMID:34623009; Tssk3<em3Amsa>/Tssk3<em3Amsa> PMID:34623009; 1 more
- Tssk6: Tssk6<tm1Grj>/Tssk6<tm1Grj> PMID:15870294
- Ttc21a: Ttc21a<em1Fzh>/Ttc21a<em1Fzh> PMID:30929735
- tth: tth/tth
- Ttll1: Ttll1<Gt(OST372941)Lex>/Ttll1<Gt(OST372941)Lex> PMID:20442420
- Ttll9: Ttll9<tm1Seto>/Ttll9<tm1Seto> PMID:27257088
- Tulp2: Tulp2<em1(IMPC)Mbp>/Tulp2<em1(IMPC)Mbp>; Tulp2<em1Huizh>/Tulp2<em1Huizh> PMID:33763418; Tulp2<em1Zfhu>/Tulp2<em1Zfhu> PMID:40009443
- Tyr: Tyr<c-47H>/Tyr<c-47H>
- Tyrp1 (tyrosinase-related protein 1): Tyrp1<b-1FCHLc>/Tyrp1<b-1FCHLc>
- Tysnd1 (trypsin domain containing 1): Tysnd1<tm1.1Arte>/Tysnd1<tm1.1Arte> PMID:23459139
- Ubb: Ubb<tm1Rrk>/Ubb<tm1Rrk> PMID:18070917
- Ube2b: Ube2b<tm1Jhjh>/Ube2b<tm1Jhjh> PMID:12556476; Ube2b<tm1Jhjh>/Ube2b<tm1Jhjh> PMID:8797826
- Ube2g1: Ube2g1<tm1b(EUCOMM)Hmgu>/Ube2g1<tm1b(EUCOMM)Hmgu>
- Ube2j1: Ube2j1<tm1.2Hpl>/Ube2j1<tm1.2Hpl> PMID:25320092; Ube2j1<tm1.1(NCOM)Mfgc>/Ube2j1<tm1.1(NCOM)Mfgc>
- Ube2j2: Ube2j2<em1(IMPC)Rbrc>/Ube2j2<em1(IMPC)Rbrc>
- Ubl7: Ubl7<em1(IMPC)Tcp>/Ubl7<em1(IMPC)Tcp>
- Ubn2: Ubn2<em1(IMPC)Tcp>/Ubn2<em1(IMPC)Tcp>
- Ubr2: Ubr2<tm1Ytkw>/Ubr2<tm1Ytkw> PMID:14585983
- Unc5c: Unc5c<rcm>/Unc5c<rcm> PMID:1401878
- uns: uns/uns
- Upf3a: Upf3a<em1(IMPC)Mbp>/Upf3a<em1(IMPC)Mbp>
- ur: ur/ur
- us: us/us PMID:7906966
- Usp1: Usp1<tm1.1Ada>/Usp1<tm1.1Ada> PMID:19217432
- Usp14: Usp14<ax-J>/Usp14<ax-J>
- Usp19: Usp19<tm1b(EUCOMM)Hmgu>/Usp19<tm1b(EUCOMM)Hmgu>
- Usp42: Usp42<tm2a(EUCOMM)Wtsi>/Usp42<tm2a(EUCOMM)Wtsi>
- Utp14b: Utp14b<jsd>/Utp14b<jsd> PMID:15289605
- Vangl2: Vangl2<ska17>/Vangl2<ska17> PMID:21404367; Vangl2<Lp>/Vangl2<Lp> PMID:22363783
- Vdac3: Vdac3<tm1Wjc>/Vdac3<tm1Wjc> PMID:11507092; Vdac3<em1Kei>/Vdac3<em1Kei> PMID:35228556
- Vdr: Vdr<tm1Ska>/Vdr<tm1Ska> PMID:11385068
- Vgf: Vgf<em1(IMPC)H>/Vgf<em1(IMPC)H>
- Vm: Vm/Vm<+>
- Vps13a: Vps13a<tm1b(EUCOMM)Wtsi>/Vps13a<tm1b(EUCOMM)Wtsi>; Vps13a<tm1Asan>/Vps13a<tm1Asan> PMID:29928881
- Vps13b: Vps13b<em1(IMPC)Tcp>/Vps13b<em1(IMPC)Tcp>; Vps13b<tm1.2Ics>/Vps13b<tm1.2Ics> PMID:31218450
- Vrk1: Vrk1<Gt(RRR178)Byg>/Vrk1<Gt(RRR178)Byg> PMID:19696012; Vrk1<Gt(RRR178)Byg>/Vrk1<Gt(RRR178)Byg> PMID:21277975
- Vsx2: Vsx2<or-2J>/Vsx2<or-2J>
- Wdr11: Wdr11<Gt(Ayu21-KBW205)Imeg>/Wdr11<Gt(Ayu21-KBW205)Imeg> PMID:29263200; Wdr11<em1(IMPC)Mbp>/Wdr11<em1(IMPC)Mbp>
- Wdr62: Wdr62<em1(IMPC)Tcp>/Wdr62<em1(IMPC)Tcp>; Wdr62<tm3a(EUCOMM)Hmgu>/Wdr62<tm3a(EUCOMM)Hmgu> PMID:34059773
- Wfdc15a: Wfdc15a<em1Ohbo>/Wfdc15a<em1Ohbo> PMID:39222051; Wfdc15a<em2Ohbo>/Wfdc15a<em2Ohbo> PMID:39222051
- Wnt7a: Wnt7a<px>/Wnt7a<px>; Wnt7a<tm1Amc>/Wnt7a<tm1Amc> PMID:9790192; Wnt7a<px-J>/Wnt7a<px-J>; 1 more
- Wsb2: Wsb2<tm1b(EUCOMM)Hmgu>/Wsb2<tm1b(EUCOMM)Hmgu>
- Wt1: Wt1<tm2Hst>/Wt1<+> PMID:10077614
- Wwc2 (WW, C2 and coiled-coil domain containing 2): Wwc2<em1(IMPC)Bay>/Wwc2<em1(IMPC)Bay>
- Xdh: Xdh<em1(IMPC)Mbp>/Xdh<em1(IMPC)Mbp>
- Xkr8: Xkr8<tm1.2Osa>/Xkr8<tm1.2Osa> PMID:31712393
- Xpl: Xpl/Y PMID:7391545
- Xpo4: Xpo4<em1Gshan>/Xpo4<+> PMID:36182935
- Xrcc5: Xrcc5<em1(IMPC)Ccpcz>/Xrcc5<em1(IMPC)Ccpcz>
- yahsmts: yahsmts/yahsmts
- yahsmts2: yahsmts2/yahsmts2
- yahsmts3: yahsmts3/yahsmts3
- yahsmts4: yahsmts4/yahsmts4
- yahsmts5: yahsmts5/yahsmts5
- yahsmts6: yahsmts6/yahsmts6
- Ybx2: Ybx2<tm1Nbh>/Ybx2<tm1Nbh> PMID:15824319
- Ybx3 (Y box protein 3): Ybx3<tm1Ley>/Ybx3<tm1Ley> PMID:16954378
- Ythdc2: Ythdc2<em1Chhe>/Ythdc2<em1Chhe> PMID:28809393; Ythdc2<em2Chhe>/Ythdc2<em2Chhe> PMID:28809393; Ythdc2<em1Embrp>/Ythdc2<em1Embrp> PMID:29033321; 5 more
- Zbtb16: Zbtb16<lu>/Zbtb16<lu> PMID:5088020; Zbtb16<lu-Sfd>/Zbtb16<lu-Sfd> PMID:6067640
- Zc3hc1: Zc3hc1<tm1.2Jduy>/Zc3hc1<tm1.2Jduy> PMID:22696294; Zc3hc1<tm1a(KOMP)Wtsi>/Zc3hc1<tm1a(KOMP)Wtsi>
- Zcwpw1: Zcwpw1<em1Kliu>/Zcwpw1<em1Kliu> PMID:31453335; Zcwpw1<em1(IMPC)Tcp>/Zcwpw1<em1(IMPC)Tcp>; Zcwpw1<em1(IMPC)Tcp>/Zcwpw1<em1(IMPC)Tcp> PMID:32744506
- Zdhhc19: Zdhhc19<em1(IMPC)J>/Zdhhc19<em1(IMPC)J>; Zdhhc19<em1Cya>/Zdhhc19<em1Cya> PMID:34445597; Zdhhc19<em1Mngx>/Zdhhc19<em1Mngx> PMID:34897408
- Zfp148: Zfp148<tm1Kii>/Zfp148<+> PMID:12524542
- Zfp296: Zfp296<tm1Miya>/Zfp296<tm1Miya> PMID:28963472
- Zfp384: Zfp384<tm1Tnk>/Zfp384<tm1Tnk> PMID:15189450
- Zfp541: Zfp541<em1(IMPC)J>/Zfp541<em1(IMPC)J>; Zfp541<em1Fcw>/Zfp541<em1Fcw> PMID:35341968
- Zfp628: Zfp628<em1Frei>/Zfp628<em1Frei> PMID:31932482
- Zglp1: Zglp1<tm1Eem>/Zglp1<tm1Eem> PMID:16982049
- Zmym3: Zmym3<em1Hncs>/Zmym3<em1Hncs> PMID:28661483
- Zpbp (zona pellucida binding protein): Zpbp<tm1Zuk>/Zpbp<tm1Zuk> PMID:17664285
- Zscan21: Zscan21<tm2b(EUCOMM)Wtsi>/Zscan21<tm2b(EUCOMM)Wtsi>
- Zswim7: Zswim7<em1Mjn>/Zswim7<em1Mjn> PMID:30305635

Phenotype: male infertility
physiological inability of a male organism to produce live offspring
Identifier: MP:0001925
Synonyms: male infertile; male sterile; male sterility
Parent terms: is a infertility; is a abnormal male reproductive system physiology
